Organism: Homo sapiens
Source: Human Phenotype Ontology gene annotations

Genes with this phenotype in their diseases (4):
- ABCC6 (ATP binding cassette subfamily C member 6): pseudoxanthoma elasticum (OMIM:177850)
- KIT (KIT proto-oncogene, receptor tyrosine kinase): Cutaneous mastocytoma (ORPHA:79455, frequent)
- COG6 (component of oligomeric golgi complex 6): COG6-congenital disorder of glycosylation (OMIM:614576, 1/5)
- GGCX (gamma-glutamyl carboxylase): body skin hyperlaxity due to vitamin K-dependent coagulation factor deficiency (OMIM:610842, 4/4)

Phenotype: Peau d'orange
Identifier: HP:0025533
Parent terms: is a Edema
